Organism: Bos taurus
Source: Gene Ontology annotations
Aspect: biological process
Evidence codes: IEA electronic annotation; ISS sequence or structural similarity

Genes annotated directly (2):
- C3 (complement C3): involved in, ISS; IEA
- CLIP3 (CAP-Gly domain containing linker protein 3): involved in, ISS; IEA

Genes annotated directly: involved in, IEA (4):
NR4A3 PTPRM SMIM43 ZDHHC7

Further genes annotated to more specific terms (15):
ADIPOQ, AKT1, C1QTNF12, CREBL2, ERFE, FGF19, FGF21, IGF1, IRS1, IRS2, NFE2L2, PIK3R1, POU4F2, PRKCI, PTH

GO term: positive regulation of D-glucose transmembrane transport
Any process that increases the frequency, rate or extent of glucose transport across a membrane. Glucose transport is the directed movement of the hexose monosaccharide glucose into, out of or within a cell, or between cells, by means of some agent such as a transporter or pore.
Identifier: GO:0010828
Synonyms: positive regulation of glucose transmembrane transport
Parent terms: is a regulation of D-glucose transmembrane transport; is a positive regulation of transmembrane transport
Regulates: positively regulates D-glucose transmembrane transport
Child terms with annotated genes: positive regulation of D-glucose import across plasma membrane (15)
